Compound: ALAMETHICIN
Species: Homo sapiens
Database: DSigDB
Evidence: text mining of abstracts

Genes named with it (1):
- GYPE (glycophorin E (MNS blood group)): PMID 21098645, 22851616, 22851616, 22357286, 22357286, 22357286
